GO term: protein localization to cell-cell junction
Species: Danio rerio
Database: Gene Ontology annotations
Description: A process in which a protein is transported to, or maintained, in a location within a cell-cell junction.
Identifier: GO:0150105
Parent terms: is a protein localization to cell junction
Child terms with annotated genes: protein localization to adherens junction (2)
Aspect: biological process
Evidence codes: IBA biological aspect of ancestor

Genes annotated directly: involved in, IBA (5):
- si:cabz01074946.1 (si:cabz01074946.1)
- si:ch1073-220m6.1 (si:ch1073-220m6.1)
- si:dkey-11f4.20 (si:dkey-11f4.20)
- tjp2a (tight junction protein 2a (zona occludens 2))
- tjp3 (tight junction protein 3)

Further genes annotated to more specific terms (2):
mpp7a, arhgef7b
